Transcription factor: LCORL (ligand dependent nuclear receptor corepressor like)
Species: Homo sapiens
Database: ChEA3 tissue library, adipose
Content: genes co-expressed with the factor in samples of this tissue

Co-expressed genes (299):
ZBTB35, WRN, METTL15, RNF2, MOB1A, ZRANB1, ARK2N, TMEM161B, MTERF1, GPATCH2L, ZNF573, RIC1, ZMYM4, ZNF699, MCPH1, MED6, ERCC6L2, CSNK1A1, TANGO6, TTC21B, PARG, ZNF468, TAOK1, USP3, TMF1,
PHF20L1, CSNK1G1, ZNF805, TMEM260, C3orf38, KIF27, MIER3, UBE3A, ALG10, ZNF701, PSPC1, PUS7L, ZNF808, EDRF1, KPNA6, PRIM2, PRPF18, KRT18P31, ZNF586, PALB2, EIF2AK3, EAF1, IQCH, RP5-1021I20.4, RPL18P10,
SUGT1, ZNF614, HSPA14, ORC3, PRELID2, ZNF484, SMIM8, TTC5, HAUS2, LRRC37A15P, MFAP3, BIRC6, PTEN, ZFP90, STAM, ANKRD26, NOL10, HMBOX1, RP11-177B4.1, PRR4, CUL5, NBEA, SBF2, ZNF543, ZNF267,
GUSBP2, KCNJ13, ANKRD18EP, HAPSTR1, HNRNPA1P68, CSPG4P11, ZNF81, TIMM23B, DUSP19, ZNF718, INSL6, SLC30A5, NPM1P26, ZNF525, RP11-458D21.5, RP11-98J23.2, CC2D2B, STX17, RRN3P2, ZDHHC20, CNOT10, CDYL2, ZNF649, ACBD3, MTAP,
NSUN3, LRRC58, PARGP1, EPB41L5, SCN1A, KRT8P46, ZNF564, XX-CR54.1, SPOPL, KRT8P39, PKD2L2, DMXL1, OBI1, BMS1P2, CHM, FRG1HP, ROCK1, GNRHR, CTD-2331H12.8, ABRAXAS1, ZNF417, ZNF644, ZNF140, FUT4, CDC40,
EPC1, WARS2, MIB1, FAM91A1, ZNF816, ALG1L2, RTL1, CREB1, DYRK2, PPP6R3, BMS1P4, RP11-206L10.8, PPP4R2, RP11-381O7.3, CTC-527H23.1, KLHL42, ZCCHC7, LDHAL6B, TUNAR, SRGAP2, ZNF626, ARMH4, RP11-15H20.8, STPG4, RP11-467J12.4,
HDX, SPECC1L-ADORA2A, RXYLT1, CSPG4P10, ZNF283, CASP8AP2, ULK4, ZNF790, PRICKLE2, DNAH14, THAP9, MOSMO, KRT18P57, BLTP3B, AC006116.20, ATAD2B, OR7E12P, RP11-1415C14.4, DMXL2, SUGT1P3, HMGB1P35, RP11-506B6.7, WASHC4, IGSF5, PFN1P2,
HECTD1, NFATC3, ZNF780B, RPL23AP18, CTB-75G16.1, RLF, RPSAP16, ZNF611, ADAM21, RP1-131F15.2, RP11-27I1.4, RLIM, ELOA, OR2C3, SLC22A4, RNF32, PDPK2P, SIAH1, ZC3H12C, PHB1P12, KRT8P3, CERS6, TRIM17, RP11-456J20.1, N4BP2,
HNRNPU, RSU1P3, RP3-354N19.3, H2BP2, PDXDC2P, FER1L5, CTTNBP2NL, TOGARAM1, TNFRSF10A, GOLM2, RP11-100G15.12, IRAK3, TAS2R12P, BMS1P22, ACSM3, DUXAP9, AC093724.2, LRRC8B, RBM12B, AC093642.5, SNX18P3, RP11-184J23.2, RAD9B, RP11-848P1.9, ZZZ3,
ZNF197, SLC2A13, AMZ1, H3-7, TRPM7, PRDM5, RP11-113D6.10, WDFY3, CTC-250P20.2, ZNF19, CSNK2A1, ACTG1P3, IFT38, NBPF1, ZNF256, FAM161B, SCN3A, TAF2, AC092835.2, MGAT2, YTHDF3, ANKRD18A, ZNF141, AMD1, ACAP2,
SMURF1, USP38, AKAP13, RP11-497H16.7, LTN1, RP5-1099D15.1, RCL1, AC130709.1, PTPRG, WDR70, ZC3H10, KIZ, STON1-GTF2A1L, RP11-231C14.6, IKZF2, ZNF569, ZNF442, RPSAP36, CCDC150P1, XPO4, ZNF969P, MCM9, CTDSPL2, RP11-128B16.5, TUBA3D,
ZNF529, SERTAD4BP, PPP1R2, ARHGAP5, RP3-449O17.1, ZNF57, ZNF17, DIS3L2, SMG1P6, AKAP17BP, RIOX1, AGO2, PGGT1B, CCSAP, PTENP1, TRIP12, OR2A1, POLK, PEX5L, RP11-346M5.1, LONP2, FDPSP4, HLA-DPB2, ATL3
